Organism: Drosophila melanogaster
Source: Alliance of Genome Resources curated wild-type expression
Further genes annotated only to more specific terms: 1304

Genes expressed here (93):
- Fmr1 (Fragile X messenger ribonucleoprotein 1): (adult stage, protein expression) PMID:12086643; (pupal stage, protein expression) PMID:12086643
- trsn (translin): (adult stage, immunohistochemistry) PMID:17275950
- Syx1A (Syntaxin 1A): (embryonic stage, immunohistochemistry) PMID:7834751; (larval stage, protein expression) PMID:7546745
- gcm (glial cells missing): (embryonic stage 17, in situ reporter) PMID:10603355; (embryonic stage 16, in situ reporter) PMID:10603342; 1 more
- otk (off-track): (embryonic stage 14, immunohistochemistry) PMID:1371458; (embryonic stage 16, immunohistochemistry) PMID:1371458; 5 more
- CCAP (Crustacean cardioactive peptide): (larval stage, in situ reporter) PMID:12736209
- fra (frazzled): (embryonic stage 17, immunohistochemistry) PMID:8861904; (embryonic stage 16, immunohistochemistry) PMID:8861904; 3 more
- beag (beag): (wandering third instar larval stage, in situ reporter) PMID:22593074
- Gprk2 (G protein-coupled receptor kinase 2): (adult stage, immunohistochemistry) PMID:9217001; (larval stage, immunohistochemistry) PMID:9217001
- Nrx-1 (Neurexin 1): (embryonic stage 16, immunohistochemistry) PMID:17785181; (embryonic stage 17, immunohistochemistry) PMID:17785181; 1 more
- trio (trio): (third instar larval stage, immunohistochemistry) PMID:10847683; (embryonic stage 15, immunohistochemistry) PMID:10798397; 7 more
- PlexA (Plexin A): (embryonic stage, RNA in situ) PMID:9875845
- sca (scabrous): (embryonic stage, transcript expression) PMID:2125959; (embryonic stage, in situ reporter) PMID:8033206
- Hey (Hairy/E(spl)-related with YRPW motif): (embryonic stage 15, immunohistochemistry) PMID:20040486
- Btk (Bruton tyrosine kinase): (larval stage, northern) PMID:10330180; (prepupal stage, northern) PMID:10330180; 1 more
- Abl (Abl tyrosine kinase): (embryonic stage, immunohistochemistry) PMID:11756472
- Flo1 (Flotillin 1): (adult stage, immunohistochemistry) PMID:16154361
- Psc (Posterior sex combs): (adult stage, in situ reporter) PMID:20434990
- CadN (Cadherin-N): (embryonic stage, immunohistochemistry) PMID:9247265
- nSyb (neuronal Synaptobrevin): (pharate adult stage P11, in situ reporter); (pharate adult stage P11, in situ reporter) PMID:25581800; 83 more
- Synj (Synaptojanin): (larval stage, in situ reporter) PMID:37323572
- Vdup1 (Vitamin D[[3]] up-regulated protein 1): (embryonic stage 14, immunohistochemistry) PMID:18262515; (embryonic stage 16, immunohistochemistry) PMID:18262515; 1 more
- Eh (Eclosion hormone): (pharate adult stage P15(ii), in situ reporter) PMID:12091303; (pupal stage P5(ii), in situ reporter) PMID:12091303; 35 more
- ena (enabled): (embryonic stage, immunohistochemistry) PMID:11756472
- ppk13 (pickpocket 13): (adult stage, in situ reporter) PMID:12848938; (second instar larval stage, in situ reporter) PMID:12848938
- cpo (couch potato): (embryonic stage, immunohistochemistry) PMID:1427076
- cry (cryptochrome): (adult stage, northern) PMID:10233998
- Gcn2 (Gcn2): (embryonic stage 16, northern) PMID:9139706
- ewg (erect wing): (larval stage, immunohistochemistry) PMID:9012497; (embryonic stage, immunohistochemistry) PMID:9012497; 1 more
- ort (ora transientless): (adult stage, RT-PCR) PMID:18632929
- tau (tau): (larval stage, western) PMID:11578871
- nrv2 (nervana 2): (P-stage, in situ reporter) PMID:10468627; (third instar larval stage L2, in situ reporter) PMID:10468627; 41 more
- Apc (APC-like): (embryonic stage 14, immunohistochemistry) PMID:8990193; (embryonic stage 15, immunohistochemistry) PMID:8990193; 2 more
- caps (capricious): (embryonic stage, immunohistochemistry) PMID:9641918
- seq (sequoia): (extended germ band stage, immunohistochemistry) PMID:11709187; (embryonic stage 5, immunohistochemistry) PMID:11709187; 19 more
- HisCl1 (Histamine-gated chloride channel subunit 1): (adult stage, RT-PCR) PMID:18632929
- ppk10 (pickpocket 10): (second instar larval stage, in situ reporter) PMID:12848938
- axo (axotactin): (embryonic stage, immunohistochemistry) PMID:10037607
- vvl (ventral veins lacking): (embryonic stage 15, in situ reporter) PMID:23063363; (embryonic stage 9, in situ reporter) PMID:23063363; 9 more
- B-H1 (BarH1): (embryonic stage, transcript expression) PMID:1350558; (embryonic stage, protein expression) PMID:1350558
- Cbp53E (Calbindin 53E): (embryonic stage 15, RNA in situ) PMID:8478695; (embryonic stage 15, immunohistochemistry) PMID:8478695; 6 more
- Con (Connectin): (embryonic stage, RNA in situ) PMID:1505024; (embryonic stage, protein expression) PMID:1505024
- EcR (Ecdysone receptor): (pharate adult stage P13, immunohistochemistry) PMID:8306887; (pupal stage P5, immunohistochemistry) PMID:8306887; 14 more
- klg (klingon): (embryonic stage 13, RNA in situ) PMID:9043060; (embryonic stage 14, RNA in situ) PMID:9043060; 5 more
- Akh (Adipokinetic hormone): (third instar larval stage, in situ reporter) PMID:17707655
- CheB42a (Chemosensory protein B 42a): (embryonic stage, RNA in situ) PMID:17190802
- PlexB (Plexin B): (embryonic stage, RNA in situ) PMID:9875845
- stan (starry night): (third instar larval stage, immunohistochemistry) PMID:12747830; (pupal stage, immunohistochemistry) PMID:12747830
- pdm2 (POU domain protein 2): (embryonic stage 14, RNA in situ) PMID:1685891; (embryonic stage 13, in situ reporter) PMID:23063363; 9 more
- pasha (partner of drosha): (pupal stage, immunohistochemistry) PMID:19013069
- ppk19 (pickpocket 19): (adult stage, in situ reporter) PMID:12848938
- bif (bifocal): (embryonic stage 16, immunohistochemistry) PMID:9271427; (embryonic stage 13, immunohistochemistry) PMID:9271427; 3 more
- shot (short stop): (embryonic stage 15, immunohistochemistry) PMID:10648715; (dorsal closure stage, immunohistochemistry) PMID:10648715; 5 more
- fru (fruitless): (adult stage, in situ reporter) PMID:19679073; (adult stage, immunohistochemistry) PMID:19679073
- elav (embryonic lethal abnormal vision): (pharate adult stage P14, in situ reporter) PMID:12324970; (prepupal stage P4(i), in situ reporter) PMID:12324970; 57 more
- mir-124 (mir-124 stem loop): (third instar larval stage, in situ reporter) PMID:22378639
- ppk6 (pickpocket 6): (second instar larval stage, in situ reporter) PMID:12848938
- Ama (Amalgam): (embryonic stage 10, immunohistochemistry) PMID:3141062
- Syt4 (Synaptotagmin 4): (embryonic stage, RNA in situ) PMID:10466723; (adult stage, immunohistochemistry) PMID:10466723
- Flo2 (Flotillin 2): (adult stage, immunohistochemistry) PMID:16154361
- jeb (jelly belly): (embryonic stage 17, immunohistochemistry) PMID:11701128
- TrpA1 (Transient receptor potential cation channel A1): (adult stage, immunohistochemistry) PMID:18548007
- lola (longitudinals lacking): (pupal stage P6, immunohistochemistry) PMID:17634136; (pharate adult stage P15(i), immunohistochemistry) PMID:17634136; 29 more
- ppk25 (pickpocket 25): (embryonic stage, RNA in situ) PMID:17190802
- arm (armadillo): (first instar larval stage, immunohistochemistry) PMID:9635189; (late embryonic stage, immunohistochemistry) PMID:9635189; 9 more
- nub (nubbin): (embryonic stage, in situ reporter)
- comm (commissureless): (embryonic stage, immunohistochemistry) PMID:8785048
- Csp (Cysteine string protein): (adult stage, immunohistochemistry) PMID:8310297
- Arc1 (Activity-regulated cytoskeleton associated protein 1): (third instar larval stage, immunohistochemistry) PMID:17707655
- robo1 (roundabout 1): (embryonic stage 14, protein expression) PMID:9458045; (embryonic stage 15, immunohistochemistry) PMID:9458045; 11 more
- Ptp99A (Protein tyrosine phosphatase 99A): (embryonic stage 14, immunohistochemistry) PMID:1662390; (embryonic stage 15, immunohistochemistry) PMID:1662390; 3 more
- FMRFa (FMRFamide): (pharate adult stage P11, immunohistochemistry) PMID:1672877; (pupal stage P6, immunohistochemistry) PMID:1672877; 47 more
- Tm1 (Tropomyosin 1): (adult stage, in situ reporter) PMID:14521834
- Nrt (Neurotactin): (embryonic stage, protein expression) PMID:9491984
- htl (heartless): (pharate adult stage P9, in situ reporter) PMID:28674010
- dock (dreadlocks): (third instar larval stage, immunohistochemistry) PMID:8646773
- ppk11 (pickpocket 11): (adult stage, in situ reporter) PMID:12848938; (second instar larval stage, in situ reporter) PMID:12848938
- 5-HT1B (5-hydroxytryptamine (serotonin) receptor 1B): (third instar larval stage, in situ reporter) PMID:23107101
- HLH4C (Helix loop helix protein 4C): (embryonic stage 14, northern) PMID:8297794; (embryonic stage 13, northern) PMID:8297794; 5 more
- ETHR (ETHR): (adult stage, in situ reporter) PMID:28963741
- Appl (beta amyloid protein precursor-like): (adult stage, in situ reporter) PMID:18548007; (adult stage, in situ reporter) PMID:25160612
- ChAT (Choline acetyltransferase): (adult stage, in situ reporter) PMID:11408621
- Fas2 (Fasciclin 2): (larval stage, immunohistochemistry) PMID:15084282; (embryonic stage 15, immunohistochemistry) PMID:1913818; 11 more
- p120ctn (p120 catenin): (larval stage, immunohistochemistry) PMID:12551951; (embryonic stage, immunohistochemistry) PMID:12551951
- plx (pollux): (dorsal closure stage, immunohistochemistry) PMID:8654926; (embryonic stage 14, immunohistochemistry) PMID:8654926; 13 more
- Ten-m (Tenascin major): (larval stage, immunohistochemistry) PMID:8070401; (embryonic stage 13, immunohistochemistry) PMID:8070401; 1 more
- B-H2 (BarH2): (embryonic stage, transcript expression) PMID:1350558; (embryonic stage, protein expression) PMID:1350558
- 14-3-3zeta (14-3-3zeta): (embryonic stage 17, immunohistochemistry) PMID:9292728
- pros (prospero): (adult stage, in situ reporter) PMID:12210097; (third instar larval stage, in situ reporter) PMID:12210097
- scrib (scribble): (embryonic stage 17, western) PMID:11578873; (embryonic stage 16, western) PMID:11578873
- onecut (onecut): (P-stage, immunohistochemistry) PMID:11025207
- Ddc (Dopa decarboxylase): (third instar larval stage, immunohistochemistry) PMID:3119425
- Snap25 (Synaptosomal-associated protein 25kDa): (embryonic stage 17, RNA in situ) PMID:9272858; (embryonic stage 16, RNA in situ) PMID:9272858; 3 more

Structure: neuron
Electrically active cell of the nervous system which has an axon and/or dendrite and which is synapsed with other cells and/or has other cells synapsed to it.
Identifier: FBbt:00005106
Parent terms: is a sensory system neuron; is a thermosensory system neuron; is a gustatory system neuron; is a chemosensory system neuron; is a olfactory system neuron; is a mechanosensory system neuron; is a secondary neuron; is a primary neuron; is a visual system neuron; is a visual system neuron; is a visual system neuron; is a nociceptive system neuron; is a Notch ON hemilineage neuron; is a Notch OFF hemilineage neuron; is a proprioceptive system neuron; is a somatic cell; is a auditory system neuron; is a hygrosensory system neuron; part of nervous system
Child terms with annotated genes: larval neuron (530); thoracic neuron (91); abdominal neuron (101); peptidergic neuron (272); cell body (8); nerve terminal (1); neurite (11); synapse (48); interneuron (340); pioneer neuron (8); neurosecretory neuron (280); ganglion cell (1); lateral cord neuron (315); pacemaker neuron (67); cholinergic neuron (204); GABAergic neuron (89); aminergic neuron (226); sensory system neuron (1489); fruitless expressing neuron (51); adult neuron (621); secondary neuron (1397); primary neuron (1397); Drosulfakinin neuron (2); Notch ON hemilineage neuron (1397); Notch OFF hemilineage neuron (1397); sexually-dimorphic neuron (19); developing neuron (20); premotor neuron (7); gut-innervating neuron (123); unpaired neuron (182); NPF neuron (1); CNS neuron (823); PNS neuron (562); glutamatergic neuron (84)
